# Colon_SeidenLong06_94genes

Organism: Homo sapiens
Source: GeneSigDB
Tissue: Colon
Study organism: Human
Platform: affy_U133A
Source paper: PMID 16158056, SuppTable11

Supplementary data Table 1.  Top 93 genes demonstrating 4-fold transcriptional variability across the expression changes in xenograft tumor tissues formed by the various cell lines.

Genes (88):
- RP4-604K5.1
- RSL24D1 (ribosomal L24 domain containing 1)
- ZBED5 (zinc finger BED-type containing 5)
- TCEA1 (transcription elongation factor A1)
- SERP1 (stress associated endoplasmic reticulum protein 1)
- CERS6 (ceramide synthase 6)
- DPM1 (dolichyl-phosphate mannosyltransferase subunit 1, catalytic)
- RP11-65F13.1
- ATP2A1 (ATPase sarcoplasmic/endoplasmic reticulum Ca2+ transporting 1)
- ANXA3 (annexin A3)
- PNRC2 (proline rich nuclear receptor coactivator 2)
- PPP1CB (protein phosphatase 1 catalytic subunit beta)
- CDK1 (cyclin dependent kinase 1)
- PCMT1 (protein-L-isoaspartate (D-aspartate) O-methyltransferase)
- CLIC4 (CLIC family member 4)
- SMN1 (survival of motor neuron 1, telomeric)
- MBNL1 (muscleblind like splicing regulator 1)
- PTEN (phosphatase and tensin homolog)
- EEF1A2 (eukaryotic translation elongation factor 1 alpha 2)
- LAMB1 (laminin subunit beta 1)
- AASDHPPT (aminoadipate-semialdehyde dehydrogenase-phosphopantetheinyl transferase)
- PLS3 (plastin 3)
- TSPAN8 (tetraspanin 8)
- NCKAP1 (NCK associated protein 1)
- HSP90AA1 (heat shock protein 90 alpha family class A member 1)
- HAT1 (histone acetyltransferase 1)
- EIF5 (eukaryotic translation initiation factor 5)
- TAF1D (TATA-box binding protein associated factor, RNA polymerase I subunit D)
- HNRNPH2 (heterogeneous nuclear ribonucleoprotein H2)
- TASOR2 (transcription activation suppressor family member 2)
- ITGA6 (integrin subunit alpha 6)
- SPTLC1 (serine palmitoyltransferase long chain base subunit 1)
- ADAM9 (ADAM metallopeptidase domain 9)
- IPO7 (importin 7)
- SEC23A (SEC23 homolog A, COPII component)
- TMX1 (thioredoxin related transmembrane protein 1)
- SERINC1 (serine incorporator 1)
- CXCL5 (C-X-C motif chemokine ligand 5)
- ANXA4 (annexin A4)
- CCT6A (chaperonin containing TCP1 subunit 6A)
- YME1L1 (YME1 like 1 ATPase)
- MSMO1 (methylsterol monooxygenase 1)
- GRSF1 (G-rich RNA sequence binding factor 1)
- NSA2 (NSA2 ribosome biogenesis factor)
- SCP2 (sterol carrier protein 2)
- HIGD1A (HIG1 hypoxia inducible domain family member 1A)
- COMMD3 (COMM domain containing 3)
- EPS8 (EGFR pathway substrate 8, signaling adaptor)
- EREG (epiregulin)
- IFITM1 (interferon induced transmembrane protein 1)
- SLC39A6 (solute carrier family 39 member 6)
- RTCA (RNA 3'-terminal phosphate cyclase)
- GNAI3 (G protein subunit alpha i3)
- MMADHC (metabolism of cobalamin associated D)
- SH3BGRL (SH3 domain binding glutamate rich protein like)
- SERBP1 (SERPINE1 mRNA binding protein 1)
- SRP72 (signal recognition particle 72)
- HSPA4 (heat shock protein family A (Hsp70) member 4)
- ARHGEF12 (Rho guanine nucleotide exchange factor 12)
- PDE8A (phosphodiesterase 8A)
- ACTR3 (actin related protein 3)
- MBIP (MAP3K12 binding inhibitory protein 1)
- IFNGR1 (interferon gamma receptor 1)
- GLS (glutaminase)
- SLC25A24 (solute carrier family 25 member 24)
- AIDA (axin interactor, dorsalization associated)
- TCERG1 (transcription elongation regulator 1)
- UGDH (UDP-glucose 6-dehydrogenase)
- C6orf62 (chromosome 6 open reading frame 62)
- RIOK3 (RIO kinase 3)
- COMMD8 (COMM domain containing 8)
- CD46 (CD46 molecule)
- RRM1 (ribonucleotide reductase catalytic subunit M1)
- TRAM1 (translocation associated membrane protein 1)
- P4HA1 (prolyl 4-hydroxylase subunit alpha 1)
- SLC38A2 (solute carrier family 38 member 2)
- CSDE1 (cold shock domain containing E1)
- UBA2 (ubiquitin like modifier activating enzyme 2)
- F2RL1 (F2R like trypsin receptor 1)
- NIPSNAP2 (nipsnap homolog 2)
- PAPOLA (poly(A) polymerase alpha)
- SUB1 (SUB1 regulator of transcription)
- HNRNPA3 (heterogeneous nuclear ribonucleoprotein A3)
- AL109749.1
- PLOD2 (procollagen-lysine,2-oxoglutarate 5-dioxygenase 2)
- TMEM123 (transmembrane protein 123)
- CAPZA1 (capping actin protein of muscle Z-line subunit alpha 1)
- LYPLA1 (lysophospholipase 1)
